# NHLH1 (nescient helix-loop-helix 1)

Organism: Homo sapiens
Source: ChEA3 tissue library, urinary
Content: genes co-expressed with the factor in samples of this tissue

Co-expressed genes (300):
GNG3, PPP1R17, CNTN2, NEUROG1, GAP43, CHRNB3, STMN2, DCX, PRL, NEUROD4, EMC4, DCT, IL17B, BTBD17, PRR32, P2RX3, PLAC1, SLC17A6, GFRA3, RTN1, HBD, ATOH1, SOX10, LAMP5, SRP19,
NEUROD1, PLP1, KLF2P1, MRS2, ISL1, FSAF1, SPRR2F, MYL11, ARL16, ARHGAP19-SLIT1, TNNC2, RP11-404O13.4, CASP6, ZRSR2, MYF6, MCRIP2P1, RPL21P18, OLIG3, PUS3, CCL1, PCDHB2, YWHAZP2, RP11-3L10.3, TAGLN3, APLP1,
ING3, NME6, RP11-305B6.1, ZDHHC8BP, UTP11, RNF7, RPS27P22, RP11-3L10.2, FNDC5, SYT4, PNOC, RXFP2, DRGX, NSRP1, PSMD6, ZSCAN16, RAMAC, MRPL57, SNRPD1, SERF1B, RPAIN, HDAC2, TUBD1, SLC35B1, ZNF669,
MESD, AC090602.2, PHAX, COA8, FAM217B, KREMEN2, ISG20L2, GRK4, ST20, RP11-319C21.1, RBP1, PDCL3, NKIRAS2, CHRNA3, ATP6V1G2, TTYH1, NEFL, IFT22, DIABLO, C22orf31, C12orf43, SCNM1, CNPY2, RP3-340B19.2, DNAAF10,
GTPBP8, RPL7P44, SYAP1, ZNF425, PGBD1, ATAD3C, SRSF4, SPATA33, YAE1, RPL31P49, RP11-302B13.5, UBE2V2, ZNF620, SMU1, UTP23, MRPS23, PIH1D2, DNAJC7, ZNHIT3, TRAPPC4, PCDHA11, HSCB, RNPS1, P3H4, ELAC1,
MRPL40, CEP19, MRPL48, PAK1IP1, CAMLG, CDH10, TSPAN2, HOXD1, TEFM, DYNLT1, HARS1, AKIRIN1, NAA35, SLC5A7, NIP7, CRCP, YTHDF2, SMIM7, SMIM19, TSLIG1, RBM3, IFT81, TXNL4A, SSBP1, EIF1B,
WDR54, LIM2, UFD1, MYBPH, ANKRD54, NIFK, PSMD9, C17orf75, SDAD1, ARL14EP, TMSB15B, AIRIM, RCN2, NXNL1, PSTK, IMMP1L, NSG2, DENND10, ACTC1, SNHG33, TUBA1A, USE1, SSU72, COMMD2, METTL2A,
LRRC69, UMPS, TCEAL4, C1orf52, MPHOSPH10, OGFOD1, NCBP2AS2, SMPX, SWSAP1, SNRNP35, METTL16, AARSD1, NUDCD2, ZNF830, ZNF195, DRC9, RPS27L, THUMPD3, CCDC73, GNG4, ENY2, PSMA6, PRPSAP1, C1orf105, RP11-467I20.3,
RPUSD3, EBAG9, PSMD11, ANKRD16, DNAJC2, ISY1, UBE2Q2P2, PRDX4, RP11-345J4.5, WDR73, KNOP1, CATSPERD, KRT8P29, ASCL1, SMNDC1, PNO1, GMEB1, TMEM31, POLR3K, AC006014.8, NKAPD1, EXOSC2, PANO1, RP11-94D20.1, VHLL,
RPS17P14, TNNI3, TRAPPC13P1, GEMIN6, C9orf78, CCDC59, DNAJC25, PPY, CEP63, RPP14, MPIG6B, OLFM3, LTV1, KIF18B, RPL21P4, PRDM12, NKAP, PPIL4, METTL2B, GINS4, NUCB2, SPIN2B, NPY, ZNF271P, RPL7L1,
FAM204A, MED6, GPN2, AP1M1, LEO1, TIMM21, RBM48, TMEM169, CALHM1, BLOC1S2, RP11-120I21.3, NEK2, KCTD6, NOL9, KIN, TSPAN5, SLC13A5, FTLP10, FXN, GTF2A2, ELAVL1, DEPDC4, RNASEH1, OPA3, RP11-9E13.4,
SGCG, RP11-449H3.1, NDUFB4P8, MISO1, ZC3H14, CTBP2P2, SMIM12, DUSP28, SARNP, NDST3, RSPH9, RPL5P6, ZNF599, C8orf76, ACP1, FAM177A1, ORAI2, DHRS7B, DCTN6, HEATR9, TCHP, AC009967.3, PRDX3P2, BPNT1, NOM1
